Organism: Homo sapiens
Source: Gene Ontology annotations
Aspect: biological process
Evidence codes: IBA biological aspect of ancestor; IEA electronic annotation; IMP mutant phenotype

Genes annotated directly (8):
- ALDOB (aldolase, fructose-bisphosphate B): involved in, IMP PMID:17576770
- ATP6V1B1 (ATPase H+ transporting V1 subunit B1): involved in, IMP PMID:16769747
- DMXL1 (Dmx like 1): involved in, IBA
- DMXL2 (Dmx like 2): involved in, IBA
- TM9SF4 (transmembrane 9 superfamily member 4): involved in, IMP PMID:25659576
- VMA12: involved in, IEA
- VMA21: involved in, IMP PMID:25644398; IEA; IBA
- VMA22: involved in, IEA

GO term: vacuolar proton-transporting V-type ATPase complex assembly
The aggregation, arrangement and bonding together of a vacuolar proton-transporting V-type ATPase complex, proton-transporting two-sector ATPase complex that couples ATP hydrolysis to the transport of protons across the vacuolar membrane.
Identifier: GO:0070072
Parent terms: is a proton-transporting V-type ATPase complex assembly
